Organism: Homo sapiens
Source: TransmiR v3, ChIP-seq

Level 1: binding at a predicted promoter (4):
hsa-mir-12136, hsa-mir-129-2, hsa-mir-670, hsa-mir-6889

Transcription factor: ZNF677 (zinc finger protein 677)
